ZNF7 (zinc finger protein 7)
Homo sapiens, ChEA3, GTEx co-expression library

Content: the 300 genes whose expression follows the factor's most closely across GTEx samples

Co-expressed genes (300):
MAU2 EPC1 SPSB3 ZCCHC8 GPATCH1 RNF31 AKAP8 CDK5RAP1 MAP2K7 SETDB1 NFX1 ZXDC ZNF335 ZNF282 E4F1 ZSCAN25 KANSL2 WDR33 ZNF446 INO80 RAD51-AS1 ZNF502 CCDC174 SETD6 UNKL
UBOX5 LY6G5B HARS2 NRF1 C2orf68 USP19 ZNF75A ZNF133 SMG1 FAM13A-AS1 RINT1 ILKAP PCIF1 KIN ATG16L1 LTO1 PAXIP1-DT MCM3AP-AS1 SCYL3 MAML1 RCOR3 NGDN ZNF33A RC3H1 NUP85
NOL9 TTC32 ZNF333 AFG3L1P ZNF500 ZNF530 PAN3 MTG2 DNAJB12 ZNF16 USP3 CEP95 PDE6C KDM4B RMP64 DCAF8 ZNF3 DDX46 CACTIN BICRA SH3BP5-AS1 GUCA1B BCLAF3 CDH15 UBR2
ZNF202 PAXIP1 ZNF783 LRIG2 LINC00910 ZNF343 MUTYH USP24 GTF3C5 DHX38 NRDE2 ORC2 ZFYVE26 GPATCH8 MED23 ALKBH3 ZNF274 BRPF1 PTCD1 FOXJ2 ABCA5 TFAP4 XAB2 HINFP ZNF317
XRN1 GIGYF1 RIF1 KAT8 ARFGAP2 ANKZF1 WDR70 ZNF776 EIF2B5 AFG2B KANSL1 PMS2P3 CNOT2 ZNF384 CREBBP DGCR8 ZNF182 ZNF773 ALKBH1 DDX31 ACTR5 FNBP4 GTF3C2 GOLIM4 MED17
NR2C1 RSBN1 MCM3AP ZNF596 THAP6 ZNF587B TCERG1 PDZD11 KDM3B ASB16-AS1 ZNF180 PCF11 NVL GTF2IRD2B GPATCH3 THUMPD2 PEX1 GON4L MBTD1 LINC02035 CDK13 YTHDC2 BUD13 ZC3H6 UHRF2
INO80D WHAMM DDX59 QRICH1 CLK4 HSPBAP1 ARMC8 ZNF324B HAUS3 NUP43 SMAD4 TUT1 ZNF564 EXOSC10 FBXO38 ZNF662 TMEM147-AS1 GMEB1 TRMT44 ZNF250 TUT4 COX6A1 ZNF350 ZNF383 ZBTB24
ERCC3 CHERP ZBED5 MTERF4 PALM2AKAP2 ZSWIM8-AS1 ZNF606 GTF2IRD2 ATG14 CDK2AP1 SUPT6H ZNF767P FAAP100 ZNF134 GPN2 PIDD1 ANAPC2 TTC21B ZNF197 NSUN5 WDR74 RBM33 WDR24 ABR ATG2B
ZNF398 TEX10 RAF1 ZNF77 BRD1 POLR3E HSD17B12 PRPF6 CRNKL1 SOD1 PPP1R26 ATP6V0A2 NPEPL1 PRDM10 PPWD1 LENG8-AS1 GAPVD1 GNA12 RAP2A DYNLT3 PRPF39 TMEM14A ZNF337 ZC3H4 METTL3
TARBP2 MFSD8 ZNF34 TGS1 SP4 YJU2B USP45 EIF2B1 ZNF507 TMEM62 TUBGCP3 ZNF549 DDX51 DPH6-DT PRANCR C8orf44 DHX16 SETD2 HDAC3 EZH1 CHD8 ZNF263 VPS41 NAA25 KDM4C
EXOSC2 SFSWAP ANKHD1 METTL22 KMT2D HDGFL3 ZNF687 PEA15 GPAT4 PRCC SGF29 RFK FOXJ3 CHD7 RAD54L2 DCAF15 MAB21L1 CAPN10-DT ZNF865 LINC00173 PPP6R3 ERCC5 NUP54 WASH2P CENATAC
LINS1 POU2F1 TAF11 APRG1 METTL25 PRPF3 COX19 TEPSIN FSAF1 NOP14 ZNF276 LINC01089 PLA2G4B RXRB KMT5B INTS15 ZNF140 SLC2A13 SNHG21 HSBP1 C18orf32 RTL8C PRDM15 SLC26A5 LEMD2
